Set: antenna
Species: Homo sapiens
Database: Harmonizome dataset TISSUES Text-mining Tissue Protein Expression Evidence Scores
Description: One of a pair of slender movable segmented sensory organs on the head of insects, myriapods, and crustaceans. (BRENDA Tissue and Enzyme Source Ontology, BTO_0000074)
Set type: tissue
Association: protein-tissue associations from automated text-mining of biomedical literature
Measurement: association by text-mining

Genes (27):
- ATE1 (arginyltransferase 1)
- PLLP (plasmolipin)
- CKLF (chemokine like factor)
- DNAH8 (dynein axonemal heavy chain 8)
- WRNIP1 (WRN helicase interacting protein 1)
- UGP2 (UDP-glucose pyrophosphorylase 2)
- TPT1 (tumor protein, translationally-controlled 1)
- CLEC3A (C-type lectin domain family 3 member A)
- CLEC2B (C-type lectin domain family 2 member B)
- CLEC10A (C-type lectin domain containing 10A)
- EEF1A1 (eukaryotic translation elongation factor 1 alpha 1)
- CALM3 (calmodulin 3)
- CALM2 (calmodulin 2)
- CALM1 (calmodulin 1)
- EEF2 (eukaryotic translation elongation factor 2)
- CCKAR (cholecystokinin A receptor)
- SLC35A2 (solute carrier family 35 member A2)
- AQP1 (aquaporin 1 (Colton blood group))
- RYR1 (ryanodine receptor 1)
- CA2 (carbonic anhydrase 2)
- HSPD1 (heat shock protein family D (Hsp60) member 1)
- TPM1 (tropomyosin 1)
- HSP90AA1 (heat shock protein 90 alpha family class A member 1)
- LCK (LCK proto-oncogene, Src family tyrosine kinase)
- LDLR (low density lipoprotein receptor)
- ACTB (actin beta)
- ACTG1 (actin gamma 1)
